DEOXYMANNOJIRIMYCIN
Homo sapiens, Probes & Drugs

Targets (4):
- LEMD3 (LEM domain containing 3): biochemical pActivity 4.75
- THRB (thyroid hormone receptor beta): biochemical pActivity 5.75
- FUCA1 (alpha-L-fucosidase 1): biochemical pActivity 4.92
- GAA (alpha glucosidase): biochemical pActivity 4.55
